Compounds and their targets, Probes & Drugs
Organism: Homo sapiens

PD134343: MTOR (biochemical pActivity 7.52)
PD134345: MTOR (biochemical pActivity 7.54)
PD081231: MTOR (biochemical pActivity 7.58); PIK3CA (biochemical pActivity 5.36)
PD084978: MTOR (biochemical pActivity 7.65); PIK3CG (cellular pActivity 7.87); PIK3CA (cellular pActivity 8.92)
PD083226: MTOR (biochemical pActivity 7.68; cellular pActivity 6.97)
vistusertib: MTOR (biochemical pActivity 7.7); FECH (biochemical pActivity 5.47)
PD081899: MTOR (biochemical pActivity 7.7); PIK3CA (biochemical pActivity 6.49)
PD080859: MTOR (biochemical pActivity 7.75); PIK3CA (biochemical pActivity 5.58)
PD080714: MTOR (biochemical pActivity 7.75); PIK3CA (biochemical pActivity 6.43)
PD082065: MTOR (biochemical pActivity 7.77); PIK3CA (biochemical pActivity 5.78)
PD083460: MTOR (biochemical pActivity 7.84); PIK3CA (biochemical pActivity 6.01)
PD084014: MTOR (biochemical pActivity 7.84); PIK3CG (cellular pActivity 8.02); PIK3CA (cellular pActivity 9.1)
PD081504: MTOR (biochemical pActivity 7.89); PIK3CA (biochemical pActivity 5.3)
Rapamycin: MTOR (biochemical pActivity 7.96)
PD080883: MTOR (biochemical pActivity 7.96)
AZD-8055: MTOR (biochemical pActivity 7.96); FECH (biochemical pActivity 5.21)
PD082873: MTOR (biochemical pActivity 7.96); PIK3CA (biochemical pActivity 5.21)
PD084400: MTOR (biochemical pActivity 7.96); PIK3CA (biochemical pActivity 5.99)
PD081315: MTOR (biochemical pActivity 7.98); PIK3CA (biochemical pActivity 5.69)
PD082550: MTOR (biochemical pActivity 8.06); PIK3CA (biochemical pActivity 6.23)
PD082438: MTOR (biochemical pActivity 8.08); PIK3CA (biochemical pActivity 5.8)
PD081333: MTOR (biochemical pActivity 8.09); PIK3CA (biochemical pActivity 5.64)
PD082167: MTOR (biochemical pActivity 8.09); PIK3CA (biochemical pActivity 6.04)
PD082983: MTOR (biochemical pActivity 8.11); PIK3CG (cellular pActivity 8.15); PIK3CA (cellular pActivity 9.4)
PD085272: MTOR (biochemical pActivity 8.12); PIK3CA (biochemical pActivity 6.6)
PD082195: MTOR (biochemical pActivity 8.15); PIK3CA (biochemical pActivity 6.85)
PD083082: MTOR (biochemical pActivity 8.18); PIK3CA (biochemical pActivity 5.32)
PD080905: MTOR (biochemical pActivity 8.27); PIK3CA (biochemical pActivity 5.46)
PD101820: MTOR (biochemical pActivity 8.32)
PD082726: MTOR (biochemical pActivity 8.34); PIK3CA (biochemical pActivity 6.34)
OSI-027: MTOR (biochemical pActivity 8.4)
PD081374: MTOR (biochemical pActivity 8.42); PIK3CA (biochemical pActivity 9.7)
PD083638: MTOR (biochemical pActivity 8.43); PIK3CA (biochemical pActivity 7.07)
PD081490: MTOR (biochemical pActivity 8.46); PIK3CA (biochemical pActivity 7.4); PIK3CG (biochemical pActivity 7.36)
PD082690: MTOR (biochemical pActivity 8.48); PIK3CA (biochemical pActivity 7.07); PIK3CG (biochemical pActivity 6.54)
PD081486: MTOR (biochemical pActivity 8.54); PIK3CA (biochemical pActivity 6.43)
PD082470: MTOR (biochemical pActivity 8.56); PIK3CA (biochemical pActivity 6.76)
PD084915: MTOR (biochemical pActivity 8.66); PIK3CA (biochemical pActivity 7.28)
PD084786: MTOR (biochemical pActivity 8.73); PIK3CA (biochemical pActivity 7.6)
PD081257: MTOR (biochemical pActivity 8.77); PIK3CA (biochemical pActivity 6.21)
